Organism: Homo sapiens
Source: Enrichr library Elsevier Pathway Collection
Set type: genes taking part in a curated pathway
Resource: http://www.transgene.ru/disease-pathways/

Genes (25):
GNAS, MYL9, ARRB1, SRC, ADRA2C, MAPK3, r_Pde4dl1, CAV1, GNA15, MAPK1, ITPR1, MAP2K1, MAP2K2, GNA11, CALD1, RASGRF1, BRAF, MYLK, RAP1A, PLCB1, ADRB2, RASGRP1, PRKCE, PDE4A, ACTA2

Gene list: ADRA2C/ADRB2 -> Vasoconstriction
